# spliceosomal snRNP complex

Organism: Xenopus tropicalis
Source: Gene Ontology annotations
Aspect: cellular component
Evidence codes: IEA electronic annotation

A small ribonucleoprotein complex involved in formation of the spliceosome.

Genes annotated directly (3):
- snrpa (small nuclear ribonucleoprotein polypeptide A): part of, IEA
- snrpb2 (small nuclear ribonucleoprotein polypeptide B): part of, IEA
- snrpd2 (small nuclear ribonucleoprotein D2 polypeptide): part of, IEA

Further genes annotated to more specific terms (46):
- lsm2 (LSM2 homolog, U6 small nuclear RNA and mRNA degradation associated)
- prpf8 (pre-mRNA processing factor 8)
- snrpc (small nuclear ribonucleoprotein polypeptide C)
- sf3a2 (splicing factor 3a subunit 2)
- prpf39.2 (PRP39 pre-mRNA processing factor 39 homolog, gene 2)
- lsm5 (LSM5 homolog, U6 small nuclear RNA and mRNA degradation associated)
- phf5a (PHD finger protein 5A)
- sart1 (SART1, U4/U6.U5 tri-snRNP-associated protein 1)
- prpf4 (pre-mRNA splicing tri-snRNP complex factor PRPF4)
- rbmx2 (RNA binding motif protein X-linked 2)
- snrpf (small nuclear ribonucleoprotein polypeptide F)
- prpf39 (pre-mRNA processing factor 39)
- snrpe (small nuclear ribonucleoprotein polypeptide E)
- sf3b3 (splicing factor 3b subunit 3)
- prpf6 (pre-mRNA processing factor 6)
- lsm3 (LSM3 homolog, U6 small nuclear RNA and mRNA degradation associated)
- prpf3 (pre-mRNA processing factor 3)
- snu13 (small nuclear ribonucleoprotein 13)
- snrpb (small nuclear ribonucleoprotein polypeptides B and B1)
- sf3b5 (splicing factor 3b subunit 5)
- prpf40a (pre-mRNA processing factor 40 homolog A)
- htatsf1 (HIV-1 Tat specific factor 1)
- lsm8 (LSM8 homolog, U6 small nuclear RNA associated)
- eftud2 (elongation factor Tu GTP binding domain containing 2)
- znf608 (zinc finger protein 608)
- txnl4a (thioredoxin like 4A)
- sf3b4 (splicing factor 3b subunit 4)
- prpf31 (pre-mRNA processing factor 31)
- lsm6 (LSM6 homolog, U6 small nuclear RNA and mRNA degradation associated)
- snrnp70 (small nuclear ribonucleoprotein, U1 70kDa subunit)
- txnl4b (thioredoxin like 4B)
- prpf18 (pre-mRNA processing factor 18)
- cd2bp2 (CD2 (cytoplasmic tail) binding protein 2)
- sf3a1 (splicing factor 3a subunit 1)
- cfap410 (cilia and flagella associated protein 410)
- prpf40b (pre-mRNA processing factor 40B)
- luc7l (LUC7-like)
- luc7l3 (LUC7-like 3 pre-mRNA splicing factor)
- snrnp40 (small nuclear ribonucleoprotein, U5 40kDa subunit)
- zmat2 (zinc finger matrin-type 2)
- snrpg (small nuclear ribonucleoprotein polypeptide G)
- lsm4 (LSM4 homolog, U6 small nuclear RNA and mRNA degradation associated)
- sf3b2 (splicing factor 3b subunit 2)
- luc7l2 (LUC7-like 2 pre-mRNA splicing factor)
- snrpd1 (small nuclear ribonucleoprotein D1 polypeptide)
- sf3b1 (splicing factor 3b subunit 1)

Identifier: GO:0097525
Parent terms: is a small nuclear ribonucleoprotein complex
Child terms with annotated genes: U5 snRNP (11); U1 snRNP (17); U2 snRNP (15); U4 snRNP (5); U6 snRNP (7); U4atac snRNP (1); spliceosomal tri-snRNP complex (24)
